Organism: Homo sapiens
Source: miEAA, NPInter mature

microRNAs (19):
- hsa-miR-376a-3p
- hsa-miR-711
- hsa-miR-376b-3p
- hsa-miR-765
- hsa-miR-4309
- hsa-miR-3065-3p
- hsa-miR-98-5p
- hsa-miR-187-3p
- hsa-miR-4294
- hsa-miR-4302
- hsa-miR-31-3p
- hsa-miR-128-3p
- hsa-miR-216a-3p
- hsa-miR-3681-3p
- hsa-miR-101-3p
- hsa-miR-3151-5p
- hsa-miR-24-2-5p
- hsa-miR-449b-3p
- hsa-miR-4270

microRNA set: RAB15
